# U12-type catalytic step 2 spliceosome

Organism: Arabidopsis thaliana
Source: Gene Ontology annotations
Aspect: cellular component
Evidence codes: IBA biological aspect of ancestor

A spliceosomal complex that contains the U12, U5 and U6atac snRNPs bound to a splicing intermediate in which the first catalytic cleavage of the 5' splice site has occurred. The precise subunit composition differs significantly from that of the catalytic step 1, or activated, spliceosome, and includes many proteins in addition to those found in the U12, U5 and U6atac snRNPs.

Genes annotated directly (2):
- AT2G27790 (RNA-binding (RRM/RBD/RNP motifs) family protein): part of, IBA
- AT5G27300 (pentatricopeptide (PPR) repeat-containing protein): part of, IBA

Identifier: GO:0071018
Synonyms: minor catalytic step 2 spliceosome
Parent terms: is a U12-type spliceosomal complex; is a catalytic step 2 spliceosome
